Organism: Homo sapiens
Source: miEAA, miRTarBase mature

microRNAs (7):
- hsa-miR-4699-5p
- hsa-miR-3678-3p
- hsa-miR-1273h-3p
- hsa-miR-221-3p
- hsa-miR-124-3p
- hsa-miR-6516-5p
- hsa-miR-2467-3p

microRNA set: PLP2
